Organism: Homo sapiens
Source: Orphanet rare diseases and associated genes

Associated genes (2):
- FARSA (phenylalanyl-tRNA synthetase subunit alpha): disease-causing germline mutation(s), PMID:39766840 PMID:31355908
- FARSB (phenylalanyl-tRNA synthetase subunit beta): disease-causing germline mutation(s), PMID:30014610

Disease: Interstitial lung disease-brain calcification syndrome
A rare, inherited disorder characterized by widespread calcifications of basal ganglia and cortex, developmental delay, small stature, retinopathy and microcephaly. The absence of progressive deterioration of the neurological functions is characteristic of the disease.
Identifier: ORPHA:178506
Parent terms: is a Rare genetic neurological disorder; is a Rare neurologic disease
